# hypogonadotropic hypogonadism 2 with or without anosmia

Organism: Homo sapiens
Source: Alliance of Genome Resources disease annotations
Evidence codes: IAGP association of genotype and phenotype

A hypogonadotropic hypogonadism that has material basis in heterozygous mutation in the FGFR1 gene on chromosome 8p11, sometimes in association with mutation in other genes.

Associated genes (1):
- FGFR1 (fibroblast growth factor receptor 1): implicated, IAGP

Identifier: DOID:0090083
Synonyms: HH2; KAL2; Kallmann syndrome 2
Parent terms: is a autosomal dominant disease; is a hypogonadotropic hypogonadism; is a Kallmann syndrome
